regulation of neuron death
Homo sapiens, Harmonizome dataset GO Biological Process Annotations 2023

Any process that modulates the frequency, rate or extent of neuron death. (Gene Ontology, GO_1901214)

Link: http://amigo.geneontology.org/amigo/term/GO_1901214
Set type: biological process
Association: gene-biological process associations from curated gene annotations
Measurement: association by literature curation

Genes (59):
CLU, CSF1, GRM4, PRNP, EFNB2, KIF14, CHRNA7, EGR1, SIGMAR1, SNCG, EIF4G1, MEF2C, PRKN, ATP13A2, NAE1, AKT1, DHCR24, EGLN2, ITGAM, RAB29, GRID2, TSC1, UBB, TBK1, GRIN2B,
PARK7, GPNMB, CD200R1, TNFRSF1B, GBA1, IKBKG, TRAF2, PCSK9, SARM1, TYROBP, SNCB, HTRA2, TRIM2, WNT5A, C1QA, NSMF, VPS35, FAIM2, SNCA, ITGB2, DAXX, LRRK2, MAPT, DKK1, CHGA,
PICALM, FYN, AKT1S1, CD200, EGLN3, IFNG, MAP3K5, SORL1, CDK5
